Organism: Bos taurus
Source: Gene Ontology annotations
Aspect: biological process
Evidence codes: IEA electronic annotation; TAS traceable author statement

Genes annotated directly (2):
- AMT (aminomethyltransferase): involved in, TAS PMID:2002038; IEA
- GLDC: involved in, IEA

Further genes annotated to more specific terms (5):
- A0A3Q1NNL4
- E1BDC8
- GCSH
- LOC132346346
- LOC614208

GO term: glycine catabolic process
The chemical reactions and pathways resulting in the breakdown of glycine.
Identifier: GO:0006546
Synonyms: glycine breakdown; glycine catabolism; glycine degradation
Parent terms: is a glycine metabolic process; is a amino acid catabolic process; is a proteinogenic amino acid catabolic process
Child terms with annotated genes: glycine decarboxylation via glycine cleavage system (7)
